Organism: Caenorhabditis elegans
Source: Alliance of Genome Resources curated wild-type expression

Genes expressed here (4):
- ceh-37 (Homeobox domain-containing protein;Homeobox protein ceh-37): (Nematoda Life Stage, in situ reporter) PMID:26024448
- egl-18 (Putative transcription factor egl-18): (Nematoda Life Stage, in situ reporter) PMID:11532911
- hlh-2 (Helix-loop-helix protein hlh-2): (Nematoda Life Stage, immunohistochemistry) PMID:9187144
- elt-6 (Transcription factor elt-6): (Nematoda Life Stage, in situ reporter) PMID:11532911

Structure: ABarpaap
embryonic cell
Identifier: WBbt:0006517
Parent terms: is a embryonic cell
